# 4-carboxymuconolactone decarboxylase activity

Organism: Pseudomonas aeruginosa PAO1
Source: Gene Ontology annotations
Aspect: molecular function
Evidence codes: IEA electronic annotation

Catalysis of the reaction: (R)-2-(carboxymethyl)-5-oxo-2,5-dihydro-2-furoate + H+ = 5-oxo-4,5-dihydro-2-furylacetate + CO2.

Genes annotated directly (1):
- pcaC (4-carboxymuconolactone decarboxylase): enables, IEA

Identifier: GO:0047575
Parent terms: is a carboxy-lyase activity
